Organism: Caenorhabditis elegans
Source: Alliance of Genome Resources disease annotations
Evidence codes: IEA electronic annotation

Associated genes (1):
- daf-4 (Cell surface receptor daf-4;Serine/threonine-protein kinase receptor;receptor protein serine/threonine kinase): implicated via orthology, IEA based on TGFBR2 (Hsa)

Disease: hereditary nonpolyposis colorectal cancer type 6
A Lynch syndrome that has material basis in heterozygous mutation in the TGFBR2 gene on chromosome 3p22.
Identifier: DOID:0070273
Synonyms: hereditary nonpolyposis colon cancer type 6; HNPCC6
Parent terms: is a Lynch syndrome
